Organism: Homo sapiens
Source: miEAA, miRWalk Diseases mature

microRNAs (11):
hsa-miR-212-3p hsa-miR-18a-5p hsa-miR-10b-5p hsa-miR-224-5p hsa-miR-199a-5p hsa-miR-296-5p hsa-miR-199a-3p hsa-miR-15a-5p hsa-miR-200a-3p hsa-miR-195-5p hsa-miR-125a-5p

microRNA set: Liver Diseases
